Organism: Danio rerio
Source: Gene Ontology annotations
Aspect: molecular function
Evidence codes: IBA biological aspect of ancestor

Genes annotated directly (2):
- msrab (methionine sulfoxide reductase Ab): enables, IBA
- msraa (methionine sulfoxide reductase Aa): enables, IBA

GO term: L-methionine (S)-S-oxide reductase activity
Catalysis of the reaction: [thioredoxin]-disulfide + L-methionine + H2O = L-methionine (S)-S-oxide + [thioredoxin]-dithiol.
Identifier: GO:0033744
Synonyms: methionine-S-oxide reductase activity
Parent terms: is a oxidoreductase activity, acting on a sulfur group of donors, disulfide as acceptor
